# H1, Retina

Organism: Macaca fascicularis
Source: singleCellBase
Tissue: Retina

Markers, PMID 30712875 (4):
PVLB, PCP4, SPP1, LHX1

Papers: Molecular Classification and Comparative Taxonomics of Foveal and Peripheral Cells in Primate Retina
